Disease: Lissencephaly and Agenesis of Corpus Callosum
Species: Rattus norvegicus
Database: Rat Genome Database disease ontology annotations
Identifier: DOID:9001379
Synonyms: Subcortical laminar heterotopia, X-linked
Parent terms: is a lissencephaly; is a Agenesis of Corpus Callosum
Evidence codes: ISO sequence orthology

Genes annotated directly (1):
- Dcx (doublecortin): ISO from ClinVar PMID:10369164
